Organism: Xenopus tropicalis
Source: Gene Ontology annotations
Aspect: biological process
Evidence codes: IBA biological aspect of ancestor; IEA electronic annotation

Genes annotated directly (1):
- rsrc1 (arginine/serine-rich coiled-coil 1): acts upstream of or within, IEA | involved in, IBA

Genes annotated directly: involved in, IBA (9):
- ddx17 (DEAD-box helicase 17)
- ddx5 (DEAD-box helicase 5)
- hnrnpu (heterogeneous nuclear ribonucleoprotein U (scaffold attachment factor A))
- hnrnpul1 (heterogeneous nuclear ribonucleoprotein U-like 1)
- hnrnpul2 (heterogeneous nuclear ribonucleoprotein U-like 2)
- pqbp1 (polyglutamine binding protein 1)
- puf60 (poly(U) binding splicing factor 60KDa)
- rbm17 (RNA binding motif protein 17)
- sfpq (splicing factor proline and glutamine rich)

GO term: alternative mRNA splicing, via spliceosome
The process of generating multiple mRNA molecules from a given set of exons by differential use of exons from the primary transcript(s) to form multiple mature mRNAs that vary in their exon composition.
Identifier: GO:0000380
Synonyms: alternative nuclear mRNA splicing, via spliceosome
Parent terms: is a mRNA splicing, via spliceosome
